Organism: Mus musculus
Source: TargetScan Mouse
Method: predicted from conserved seed matches in 3' UTRs; 8mer sites are usually the strongest, then 7mer-m8 and 7mer-A1

Predicted targets whose best site is 7mer-1a (355):
1110002L01Rik, Ablim3, Acsl3, Actn4, Adcy8, Add2, Adgrl2, Adipor2, Aff1, Aff4, Agfg2, Akirin1, Apbb2, Arfgef2, Arfip1, Arhgap39, Arid1b, Atf1, Atn1, Atp11a, Atp1b2, Atp8b2, Bcl2l11, Bend3, Bend4,
Bhlhe40, Bhlhe41, Brwd3, Bsdc1, Ca2, Cacna2d4, Cadm4, Calml4, Camk2n1, Capn12, Carm1, Cbx3, Ccdc6, Ccnt1, Cd47, Cdc42ep3, Cdk19, Cdon, Cds2, Cenpo, Cep97, Cetn3, Chd2, Chrdl2, Chrm4,
Clcn1, Clstn3, Cnot2, Cox20, Crebbp, Crk, Csf1, Csf2, Csrnp3, Csrp2, Ctnnd1, Cul4a, Cul5, Cyp51, Cyp7b1, D16Ertd472e, Dact1, Dbx1, Dcaf5, Dcc, Dennd6a, Dgkg, Dgki, Dhx40, Diaph2,
Dlg1, Dnajc19, Dnmt3a, Dock8, Dtx4, Dusp1, Eif4g2, Elf1, Elmo2, Ensa, Esr1, Etv3, Etv6, Ezr, Fam120c, Fat1, Fbrs, Fbxl14, Fbxl20, Fbxo3, Fbxo42, Fgf12, Fgf16, Fgf18, Fgf4,
Fgfr2, Fosb, Foxf1, Foxk1, Fzd1, Fzd2, Fzd5, Fzd8, Gabpb2, Gfod1, Gfpt1, Glce, Glg1, Gm10382, Gm28635, Gm53, Gng5, Golph3, Gpr137b, Grin2b, H3f3b, Hacd2, Hace1, Hcn1, Herpud1,
Hexim1, Hlf, Hnf4g, Hspa13, Hspa4l, Htr2a, Htra2, Huwe1, Igf1r, Igf2bp1, Igsf3, Il1rapl1, Il4, Inpp4a, Ipo7, Iqck, Iqgap1, Iqsec1, Kdm1b, Kdm2a, Kdm4c, Kdm7a, Kirrel1, Kit, Kitl,
Klf12, Klf3, Klhl9, Kpna6, Ksr2, Larp1, Larp6, Ldlr, Leo1, Loxl3, Lpcat4, Lrp6, Lrrc40, Lrrc71, Lrrfip2, Lzts3, Man1a, Map3k12, Map3k3, Med12, Mex3d, Mfap3l, Mga, Mia2, Mmp14,
Mmp16, Mnx1, Mpp7, Mrtfa, Msn, Msx2, Mtdh, Mtmr12, Mxd1, Myh9, Myl12b, Myt1, Naa15, Ncald, Ncbp3, Ndfip1, Ndrg4, Ndst1, Nemf, Nhlh2, Nme1-nme2, Nme2, Nmt1, Nptx2, Nrg1,
Nrg3, Ntn1, Osbpl3, Pag1, Pak4, Pals2, Pappa, Pard6g, Pcnx1, Pde4b, Pde4d, Pdzd2, Pias3, Pik3ip1, Pja2, Plagl2, Plekha5, Pmepa1, Pnpt1, Pogz, Ppargc1b, Ppp1r3f, Ppp2r3a, Prdm11, Prima1,
Prr12, Prrc2b, Prrc2c, Prrx1, Ptchd4, Pten, Ptk2, Ptpn13, Ptprb, Rab21, Rab38, Ranbp10, Rap1a, Rap1b, Rbm47, Rc3h1, Rcor1, Reck, Rgcc, Rgl1, Rgmb, Rgs17, Rheb, Rhobtb2, Rnf214,
Rnf44, Rock2, Rtn4rl1, Sav1, Sec22c, Senp3, Serpinc1, Serpine2, Sf1, Sh3glb1, Sh3pxd2a, Sh3rf3, Shoc2, Sike1, Skap2, Skil, Slc25a3, Slc25a42, Slc2a1, Slc2a12, Slc6a5, Slc8a1, Slit3, Smoc1, Sntb1,
Snx27, Sorl1, Sort1, Sp1, Srcin1, Srebf1, Srpk2, Srpx, Ssbp2, Ssh1, Ssx2ip, Stag2, Stard13, Stat3, Strn, Strn3, Stt3a, Stxbp1, Sulf2, Susd6, Syp, Tafa1, Tbc1d15, Tbx20, Tbx4,
Tceal1, Tcerg1, Tead3, Tgfbr2, Thoc6, Tll1, Tmed4, Tmem126a, Tmem132b, Tmem161a, Tmem170b, Tmem184a, Tmem258, Tmem64, Tmtc1, Tppp, Triobp, Trpc1, Trpv3, Ttbk2, Ube2b, Ube2h, Ube2i, Ubr2, Ubr5,
Ubtf, Ubxn7, Ufl1, Ulk2, Uncx, Usp6nl, Vamp2, Vangl2, Vwc2, Whrn, Wnt11, Wnt3, Wnt5b, Wnt9b, Zbtb7a, Zc3h7b, Zdbf2, Zdhhc5, Zer1, Zfand1, Zfand5, Zfp36, Zfp384, Zfp516, Zfp592,
Zfp609, Zfp644, Zfyve16, Znrf1, Znrf2

Predicted targets whose best site is 7mer-m8 (104):
- Sash1 (SAM and SH3 domain containing 1)
- Atad2 (ATPase family, AAA domain containing 2)
- Bmpr2 (bone morphogenetic protein receptor type 2)
- Avl9 (AVL9 cell migration associated)
- Yaf2 (YY1 associated factor 2)
- Ctnnbip1 (catenin beta interacting protein 1)
- Rdx (radixin)
- Hnrnph3 (heterogeneous nuclear ribonucleoprotein H3)
- Cbx4 (chromobox 4)
- Acvr1c (activin A receptor, type IC)
- Umad1 (UMAP1-MVP12 associated (UMA) domain containing 1)
- Gucy1a2 (guanylate cyclase 1, soluble, alpha 2)
- Abhd13 (abhydrolase domain containing 13)
- Klf6 (Kruppel-like transcription factor 6)
- Cep43 (centrosomal protein 43)
- Maml2 (mastermind like transcriptional coactivator 2)
- Rbl2 (RB transcriptional corepressor like 2)
- Zzz3 (zinc finger, ZZ domain containing 3)
- Vti1a (vesicle transport through interaction with t-SNAREs 1A)
- Maf (MAF bZIP transcription factor)
- Hs2st1 (heparan sulfate 2-O-sulfotransferase 1)
- Pura (purine rich element binding protein A)
- Fmnl2 (formin-like 2)
- Klhl29 (kelch-like 29)
- Stox2 (storkhead box 2)
- Eya3 (EYA transcriptional coactivator and phosphatase 3)
- Gdf6 (growth differentiation factor 6)
- Rora (RAR-related orphan receptor alpha)
- Mapk8 (mitogen-activated protein kinase 8)
- Dtna (dystrobrevin alpha)
- Prkd1 (protein kinase D1)
- Col8a1 (collagen, type VIII, alpha 1)
- Ppp4r2 (protein phosphatase 4, regulatory subunit 2)
- Zcchc9 (zinc finger, CCHC domain containing 9)
- Gria2 (glutamate receptor, ionotropic, AMPA2 (alpha 2))
- Macir (macrophage immunometabolism regulator)
- Dock9 (dedicator of cytokinesis 9)
- Cask (calcium/calmodulin dependent serine protein kinase)
- Arid4b (AT-rich interaction domain 4B)
- Lsamp (limbic system-associated membrane protein)
- Hoxd11 (homeobox D11)
- Pde3a (phosphodiesterase 3A, cGMP inhibited)
- Csnk1g1 (casein kinase 1, gamma 1)
- Pcbp2 (poly(rC) binding protein 2)
- Sfmbt2 (Scm-like with four mbt domains 2)
- Pbx3 (pre B cell leukemia homeobox 3)
- Rreb1 (ras responsive element binding protein 1)
- Appbp2 (amyloid beta precursor protein binding protein 2)
- Ankrd12 (ankyrin repeat domain 12)
- Itpkb (inositol 1,4,5-trisphosphate 3-kinase B)
- Cops7b (COP9 signalosome subunit 7B)
- Prkar2b (protein kinase, cAMP dependent regulatory, type II beta)
- Vat1l (vesicle amine transport protein 1 like)
- Ets1 (Ets proto-oncogene 1, transcription factor)
- Macf1 (microtubule-actin crosslinking factor 1)
- Mstn (myostatin)
- Fchsd2 (FCH and double SH3 domains 2)
- Slc72a1 (solute carrier family 71 member 1)
- BC031181 (cDNA sequence BC031181)
- Rapgef2 (Rap guanine nucleotide exchange factor (GEF) 2)
- Nr2f2 (nuclear receptor subfamily 2, group F, member 2)
- Dnajb14 (DnaJ heat shock protein family (Hsp40) member B14)
- Actn1 (actinin, alpha 1)
- Ip6k1 (inositol hexaphosphate kinase 1)
- Jade1 (jade family PHD finger 1)
- Sypl1 (synaptophysin like 1)
- Frrs1l (ferric-chelate reductase 1 like)
- Tcf4 (transcription factor 4)
- Mylip (myosin regulatory light chain interacting protein)
- Wdr82 (WD repeat domain containing 82)
- Igf1 (insulin-like growth factor 1)
- Phlpp1 (PH domain and leucine rich repeat protein phosphatase 1)
- Gtf2a1 (general transcription factor II A, 1)
- Tent4a (terminal nucleotidyltransferase 4A)
- Tead1 (TEA domain family member 1)
- Rapgef6 (Rap guanine nucleotide exchange factor (GEF) 6)
- Samd4 (sterile alpha motif domain containing 4)
- Zbtb20 (zinc finger and BTB domain containing 20)
- Enox1 (ecto-NOX disulfide-thiol exchanger 1)
- Arhgap24 (Rho GTPase activating protein 24)
- 4921524J17Rik (RIKEN cDNA 4921524J17 gene)
- Rasal2 (RAS protein activator like 2)
- Cpeb3 (cytoplasmic polyadenylation element binding protein 3)
- Plekhm2 (pleckstrin homology and RUN domain containing M2)
- Rab1a (RAB1A, member RAS oncogene family)
- Adam10 (a disintegrin and metallopeptidase domain 10)
- Bmx (BMX non-receptor tyrosine kinase)
- Nfib (nuclear factor I/B)
- Nampt (nicotinamide phosphoribosyltransferase)
- Msl2 (MSL complex subunit 2)
- Dpysl2 (dihydropyrimidinase-like 2)
- Phf19 (PHD finger protein 19)
- Nexmif (neurite extension and migration factor)
- Tnfsf11 (tumor necrosis factor (ligand) superfamily, member 11)
- Scai (suppressor of cancer cell invasion)
- Fbxo33 (F-box protein 33)
- Hs3st1 (heparan sulfate (glucosamine) 3-O-sulfotransferase 1)
- Zeb2 (zinc finger E-box binding homeobox 2)
- Ntrk3 (neurotrophic tyrosine kinase, receptor, type 3)
- Pcdh8 (protocadherin 8)
- Phf6 (PHD finger protein 6)
- Unc5d (unc-5 netrin receptor D)
- Rorb (RAR-related orphan receptor beta)
- Dcaf10 (DDB1 and CUL4 associated factor 10)

Predicted targets whose best site is 8mer (131):
3222401L13Rik 4930444P10Rik 9930022D16Rik Adm AI593442 AI606181 Akap8 Arhgap5 Arid2 Ark2n Asb15 Atad1 Atg16l1 Atl1 B3galt1 Baz2b Bmp2k C9orf72 Cbfb Ccdc175 Cdh11 Cdk13 Cdk14 Cfap157 Chd7
Chic2 Cldn10 Cobll1 Cpeb4 Cpsf6 Creb5 Cyyr1 Dcdc2a Ddit4l Dennd2c Dgke Dsg1a Elavl4 Elmo3 Fbxo43 Ferry3 Fgf7 Foxp2 Gad1 Gpr160 Gxylt1 Hivep1 Hmgb1 Hook3 Iars1
Kat6a Kctd16 Lcorl Lin7a Lmtk2 Mafg Mapk10 Mapre2 Matr3 Med13 Minar1 Mob1b Myt1l Ndfip2 Nectin3 Nmd3 Nppc Nr3c1 Numb Ormdl2 Otx2 Paxbp1 Pcsk5 Phyhipl Plxna2
Ppef1 Ppp1r12b Ppp1r2 Pwwp3b Qki Rab8b Rai1 Rc3h2 Rere Rnft1 Scamp5 Sema4d Sgpp1 Shank2 Six6 Slc30a1 Slc35h1 Slc5a9 Slitrk3 Smad7 Smarca1 Sos1 Sp3 Sp4 Srsf11
St18 St6gal2 St8sia4 Stau2 Synpr Syt2 Tafa5 Tbx5 Tec Tex14 Tfec Tmeff2 Tmem108 Tmem33 Tnfrsf21 Tnpo1 Trappc3 Trub1 Ube2w Utp11 Vmp1 Vps26a Wdr44 Wnt7b Wwp1
Xpo6 Yy1 Zc3h12c Zfp329 Zfx Zyx

microRNA family: miR-344-3p/410-3p
